DND41
Homo sapiens, Harmonizome dataset CCLE Cell Line Gene CNV Profiles

cell line derived from haematopoietic_and_lymphoid_tissue (Cancer Cell Line Encyclopedia)

Set type: cell line
Association: gene-cell line associations by copy number variation of gene across cell lines
Measurement: copy number variation by microarray

High copy number (45):
ZNF883, DAB1, KCNK2, BORCS5, RGS6, CCNY, ALPP, VCX2, VCX3B, LRRC37B, MIR651, MPHOSPH6, CHST11, VCX3A, MYO18B, MIR4770, TEAD4, B3GALT2, SYTL5, ARHGEF12, SEC61A2, USP20, BCKDHB, DHTKD1, BUB1,
SH3BP4, FBXW8, ADGRB3, GTF2H2B, SMA4, SERF1B, SMN1, SMN2, SERF1A, GPR39, LOC283922, MORC1, MAPK10, TBPL1, H2BW2, H2BW1, LINGO2, GALNT15, PLEKHM2, SYT2

Low copy number (39):
- PGM1 (phosphoglucomutase 1)
- AKAP19 (A-kinase anchoring protein 19)
- ERBB4 (erb-b2 receptor tyrosine kinase 4)
- ADAMTS2 (ADAM metallopeptidase with thrombospondin type 1 motif 2)
- UQCRFS1 (ubiquinol-cytochrome c reductase, Rieske iron-sulfur polypeptide 1)
- USP49 (ubiquitin specific peptidase 49)
- HNRNPF (heterogeneous nuclear ribonucleoprotein F)
- MAT2B (methionine adenosyltransferase 2 non-catalytic beta subunit)
- SLC38A9 (solute carrier family 38 member 9)
- NXF3 (nuclear RNA export factor 3)
- MLH1 (mutL homolog 1)
- PRSS1 (serine protease 1)
- ZNF429 (zinc finger protein 429)
- PRSS2 (serine protease 2)
- IL1RAP (interleukin 1 receptor accessory protein)
- CD36 (CD36 molecule (CD36 blood group))
- MTRNR2L6 (MT-RNR2 like 6 (pseudogene))
- LINC01366 (long independently transcribed non-coding RNA 1366)
- ZDHHC11 (zDHHC palmitoyltransferase 11)
- KCNMB1 (potassium calcium-activated channel subfamily M regulatory beta subunit 1)
- FAM153A (family with sequence similarity 153 member A)
- SRBD1 (S1 RNA binding domain 1)
- RANBP17 (RAN binding protein 17)
- GABRP (gamma-aminobutyric acid type A receptor subunit pi)
- UGT3A1 (UDP glycosyltransferase family 3 member A1)
- GOLGA8DP (golgin A8 family member D, pseudogene)
- STAT1 (signal transducer and activator of transcription 1)
- LATS1 (large tumor suppressor kinase 1)
- OR2T35 (olfactory receptor family 2 subfamily T member 35 (gene/pseudogene))
- TYW3 (tRNA-yW synthesizing protein 3 homolog)
- TENM4 (teneurin transmembrane protein 4)
- OR2J2 (olfactory receptor family 2 subfamily J member 2)
- CRYZ (crystallin zeta)
- HSPA6 (heat shock protein family A (Hsp70) member 6)
- FCGR2A (Fc gamma receptor IIa)
- KCNIP1 (potassium voltage-gated channel interacting protein 1)
- TARP (TCR gamma alternate reading frame protein)
- PAX5 (paired box 5)
- FRMPD2B (FERM and PDZ domain containing 2B (pseudogene))
